GO term: Atg8-family conjugating enzyme activity
Species: Caenorhabditis elegans
Database: Gene Ontology annotations
Description: Isoenergetic transfer of an Atg8 family modifier from one protein to a phosphatidylethanolamine or phosphatidylserine on a membrane, via the reaction X-Atg8 + Y = Y-Atg8 + X.
Identifier: GO:0141046
Synonyms: APG8 conjugating enzyme activity; Atg8-like conjugating activity
Parent terms: is a ubiquitin-like protein conjugating enzyme activity
Aspect: molecular function
Evidence codes: IBA biological aspect of ancestor

Genes annotated directly (1):
- atg-3 (Ubiquitin-like-conjugating enzyme ATG3): enables, IBA
